ChIP_NR0B1_18358816
Homo sapiens, Harmonizome dataset ESCAPE Omics Signatures of Genes and Proteins for Stem Cells

Study: PMID:18358816
Set type: PubMedID
Association: gene-PubMedID associations by PubMedID of publication reporting gene signature
Measurement: association by data aggregation

Genes (1582):
CDKN1A, CHCHD10, HELLS, ATP5F1A, CCP110, TBXAS1, BNIP1, HSD17B11, DBF4, MLXIPL, OAZ2, IZUMO4, PER2, CHRNA4, SPC24, PPIL2, CDIN1, PCOLCE, ZNF444, LY6G6D, ID2, ARRB1, PTGER1, BANP, BAK1,
EYA1, KIFC1, BCL11B, PPP1R3B, NEFL, MKRN1, CALCOCO2, CCDC127, THBS2, RNF10, MSI2, PGAP6, SLC6A1, PADI2, AMDHD2, STAC2, UCK2, DNAI7, AK1, TMEM39A, B3GNT7, ZBTB40, TTLL6, ALKBH7, SLC25A39,
H3C11, ELMO1, CHPT1, SLC37A2, SAMM50, IMPA2, FLII, WIZ, TSSK3, SLC25A3, DDIT4, TMOD3, LRPPRC, ZNF704, RBPMS2, DEDD, ADCY4, REST, MED19, SLC28A1, ACTG1, KLK15, SULF2, MEX3C, PPP1R14B,
PBXIP1, GJB4, MCEMP1, CTNNA1, ZIC2, ULK1, FBLN1, ATG101, SPRED2, U2SURP, BAIAP2, POU2F1, SIX3, PRIMPOL, LMBR1, KLF9, ENTPD5, RASSF1, TLE6, TSPAN17, CRISPLD2, TSC2, TEX36, PRPS1, CXCR4,
ATN1, ATG2A, GPR12, MEN1, PCDH8, C16orf54, SRC, SIRPA, PCCB, KRT222, EPS8L2, FZD10, RASGRP2, MYL11, PTGES2, ID3, SLC4A8, SEMA4B, SNX10, DHX35, ABCB8, CHD9, SUSD2, SLC68A1, COMTD1,
ENPP3, NPHP4, SLC9A2, CCDC187, ACTR6, TMEM11, COX10, KIF18A, AMT, DYNC2I2, GABPA, FGFBP1, ITPK1, PHETA1, GAD2, RELL1, LETMD1, RHD, DUSP12, CDK5R2, MOB4, TICRR, AMPD3, TLE5, SMIM7,
ABHD11, EIF1, ATP6V0B, GCAT, MTRF1L, GNA13, CCDC60, ATP10D, S1PR2, SAMD4B, COX20, ARHGAP9, RHOA, MYNN, LDLRAD4, AP1S1, KHDC3L, IL6ST, HOXA9, PAFAH1B3, SLC25A4, USP48, CLTC, VEGFB, SGO1,
CELF2, SARS2, GNA11, RAB12, EMC10, TBX10, PTGER2, UNC50, EBF2, MRPS23, SPATA2L, FOXH1, SOX13, NMT2, SOCS3, TMEM143, OLIG2, COX5A, TPRN, CD37, NRP1, TGIF2, ACADS, ANP32A, PARP16,
RND3, MRAS, PSMD13, DNAJC21, RHOF, CDKN1B, ENPP7, SLC29A1, TUFT1, GPSM3, ASB16, MAGI1, RTL8A, TNRC18, ATP5F1B, RCAN1, NDUFS7, WASF3, CYRIB, CSRP1, PNRC2, RHBDD2, TOMM40L, FBXO2, VIM,
PGM2, PPIF, SHCBP1L, GSTP1, NAV1, RAB3IL1, MSMO1, ATP11B, FBXL15, HAUS1, RCN1, PARP6, ADGRG1, PAGR1, STRA8, COMT, SLC44A3, PPCS, SPIRE2, TPD52, ATP6V0C, XRN2, PRAF2, MTVR2, MCRIP2,
SLC20A1, CLPS, KLHL21, ATP1B1, EVX1, RYR2, LEFTY1, NFATC3, ETFA, FGF1, SULT4A1, IRAG2, PHC1, CTBP2, TMEM177, GRHL3, CALHM2, PPP1R9B, MIB2, HCK, EVL, ITPKA, ASH2L, SLC52A3, SLC12A4,
AGPAT1, NKX2-2, CD38, HOXB13, NDUFS2, ZNF593, TAB1, FAM13C, C8orf74, NRSN2, PSEN2, CAMK2G, EMC8, DPH3, STMN3, GLRX2, HS6ST1, EDN2, PBLD, TSPAN15, ENC1, CLCF1, NOXO1, SORBS1, DDX54,
NECTIN1, AKAP1, IDH1, ELMOD3, TCEA1, VPS11, STAP2, PICK1, PARVB, INTS3, CAMK2N1, ELAVL2, COA5, ATPAF1, EEIG1, DDIT3, RNF44, BECN1, GMNN, TMEM253, RAB34, LAMC2, HYPK, PM20D1, USP5,
ATP2A2, IFITM1, YPEL2, NCEH1, IGF2R, MREG, EZH1, ACCS, SUMO3, HYAL3, C1QTNF6, GBP1, STRM, SOX15, SLCO4A1, MRPS12, STYXL2, USP44, AQP5, BCAM, NADK, RUNDC3A, PTF1A, GRPEL1, PRDX6,
MFRP, CD164, TWSG1, NKAIN4, ICMT, TSC22D4, NXPH3, TMEM60, TMC6, FN1, HAUS4, EPHB3, PEF1, C9orf152, PPP1R16A, NRSN1, FGF5, MAFB, EDN1, PLD4, NT5DC3, KYAT3, BLVRA, CCDC68, ETV4,
PSD, ATOH1, CABLES2, ACO2, NCOR2, GLIS2, ATG9B, C20orf96, PLEKHG5, UNC13A, FBXL19, CYP2S1, MAN1B1, DNER, SNRNP200, TJP3, NET1, SPINT1, CCDC93, TBL1XR1, FLNB, SHMT1, BBOF1, SLC12A7, RPAP1,
TINAGL1, UFM1, EPHX2, FABP3, CDC42EP4, MSX2, NOTCH1, UHRF2, DUSP1, NOLC1, ACP5, KCNH2, IL11RA, FBXO39, CPLX1, SACM1L, EMB, LDB1, NWD1, DENND2C, MOBP, NDUFAF5, RMND5B, ZFP28, METTL26,
AVPI1, PDE6A, CCDC57, UQCRC1, SMC3, TRMT61A, BDNF, COX5B, NELFA, EVA1A, FLT3, MME, EPHA2, SIVA1, MBOAT7, SHF, NDUFB4, NEUROD1, PPFIBP2, C1QA, SLC44A2, MTSS1, UTP11, RPL23A, HROB,
PDK1, ECT2, KCNN1, RDH5, RNF4, GHDC, SPATS1, FBXL6, H4C1, HSP90AB1, MPC1, ISL1, ATP5PO, SLC25A40, PCDHB12, CHRM4, SEPSECS, ARHGAP12, STMN2, CDH24, DDAH1, CABYR, CCDC87, KMT5C, TNFRSF13C,
PKM, CPT1A, ID1, GSTM2, PIP5K1C, MTUS1, UBALD2, FBXO6, ALDH1L1, PTPN12, MAP1LC3B, CA5A, AKAP12, LPIN1, RTP4, MSH6, AARS2, PATL1, FRS2, SLC12A9, SLC35F2, ASPM, DPH2, RAB20, LY75,
ATP5MG, UFD1, DNMT3A, OAT, HES1, METTL15, CDK5RAP1, HEG1, GADD45G, ARHGEF19, ATP5F1E, PDGFRB, OTOP1, MGAT3, RIGI, TAGLN2, PPP1R14D, SNX18, CRIPTO, LMBRD2, ROR1, DYRK3, DUSP4, ONECUT1, COX14,
MPZ, ARMC12, OXNAD1, MYBPH, SLC7A7, GRAMD2A, SALL4, SMARCD2, PARK7, ERP44, SET, ARF1, MAX, PTTG1IP, KLHDC7A, RNF182, SDHD, PGK1, ZNF280C, OCEL1, GRK3, RARG, SLCO5A1, HYAL1, ISCA1,
SECISBP2, LRRC75B, KATNAL1, OGDH, SLC4A9, ATP5F1C, CSRNP1, MBP, NODAL, TIMM8B, STK35, JUNB, MLLT11, ACTRT3, DPYSL4, TRIM8, TIGAR, LHX5, RPS6KA3, DPPA3, SLC23A2, CTDSP1, SZRD1, FLCN, GGT1,
G0S2, DRAM2, ASAP3, FXYD2, BDKRB1, ZIC5, TUBB2B, PHTF2, PANK1, TMEM14C, HAND1, ARV1, KANK4, EMG1, RAB18, DPYS, HOXA11, ADPGK, VAT1, BIRC2, MAP2K3, GRSF1, PIGV, ERO1A, GSC,
MT3, NCBP3, PIP4K2A, TTL, RCOR2, SPSB4, SCARA5, RAB4B, ICAM1, UBA3, VEGFC, SAMTOR, FMNL1, CASTOR1, FYRD1, HSPA14, SPARC, SP3, B4GALT6, HESX1, NSUN4, NACA, FAM181B, WSB2, SLC19A2,
PDIK1L, KCNS2, NECTIN3, ANKRD39, PCDHGC4, SGPL1, MVP, ACADM, FGF18, RTL8B, RAD23A, ZCCHC7, ADGRA2, SLC44A1, AP5S1, PHF24, C16orf46, TCN2, LPAR4, SPC25, NFATC4, MALL, TFAP2C, USP43, TFPI,
TCEA3, ACP6, PLK3, TLE3, TMEM70, CRABP2, ZNF148, SHROOM3, DNAJC4, PDLIM4, POU5F1, PRDX3, MYH14, CPSF4L, MRM1, ZNF205, ZNF394, DGKZ, CNGA1, ZMAT5, SLC25A36, SH2B1, RPS26, PCGF1, SCD5,
DHRS3, SMAD7, SKOR1, ACTB, WNT8A, CCNE1, SH2B3, TMCO4, SLC7A3, KAT2A, COBLL1, MEOX1, NDRG4, PTGR2, CACNB1, INSYN1, BHLHE40, HMG20B, PLEKHG3, ARHGAP22, PSMB3, KCNU1, SRMS, RGS14, CASP3,
INVS, HDAC7, DIPK1B, TCL1A, KIFC3, CDNF, SLC25A5, CALU, SEMA4G, LY6G6C, RYBP, STUB1, LASP1, EPB41, GABBR1, FGF4, RNASEH2B, ADGRE5, ANKRD10, MRPL37, MIEF2, DLL1, WNT11, C1QL1, GIPC2,
RPL37A, TBC1D9, TIPARP, MYO7B, PSAP, KANSL3, UBE2C, RNF185, SLC3A2, TP53INP2, RITA1, SULF1, TRAP1, TCAM1P, MESD, MAG, E2F2, CFAP100, GRTP1, ADO, IDUA, WWOX, H2AC25, FBN2, ANKRD6,
GPA33, PDLIM1, CFC1, AMACR, OTX2, PLA2G10, SF3B4, MIS18BP1, VDAC1, ACKR5, MTNR1A, NEK2, NABP1, ITGAV, SIRT3, GDAP1L1, EIF3L, DZIP1, WDFY3, ABCG2, SPP1, MSC, LGR6, OAS2, SNAP23,
GOT2, TMEM131, SOS1, H1-0, PDHB, LYPLA1, MPST, SPPL3, STK11, SYNGR3, MPHOSPH8, NKIRAS2, BRF1, KLF2, CCR6, LAMA1, SEC61G, ZFP42, TMEM145, ARL15, GOLM1, CCKAR, ERICH3, HS6ST2, NOTCH4,
ST8SIA1, GRN, PDCL3, PAK4, NBL1, HCST, MACO1, ZFAT, FLRT3, ENO1, TOB1, GAD1, ESRRA, TRPT1, AP1G2, MPZL1, DGKE, SAA3P, HEMK2, GJB3, PLA2G15, SPTBN2, GBP5, TDRD3, VCL,
PGLS, RSAD1, ACYP2, TMEM37, SGK1, EFNB3, MBTPS2, RAI1, BZW2, EHD1, RUSC2, SHC4, CCDC85A, ANKMY2, NID2, PAQR4, SCN1B, ENOPH1, CALR, PSRC1, ENAH, KCNH3, SPRY2, NINL, SIX2,
ZFP36, SDR9C7, TBX20, CIAO3, FAAH, IFFO2, CKB, LAPTM5, NFKBIA, TRIB3, TUBA3C, FCHSD2, SRD5A3, PIKFYVE, MYO5A, HOXC10, FAM110A, PEX2, GASK1B, GSE1, ZNF616, SLC16A6, R3HDM1, HLF, PCDH1,
CDC34, IST1, ETV5, TCP11, SURF6, TBL1X, PDPN, RNASE4, STK38, CEND1, ABCG1, IFITM2, TTYH3, PORCN, RAX, THRAP3, JADE2, TCF19, SLC11A1, EPHA4, ATXN7L2, GPR139, FSCN1, ZMYND12, DNAH14,
KYAT1, CIDEC, NDC1, ZNF212, NYAP1, KNG1, SLC39A4, HIVEP3, ZNF526, EPHB4, RAB30, HS3ST3B1, HSPA12A, DRC9, C1QTNF5, ZNRD2, SPRED1, C17orf67, FOXO1, HHAT, UCHL1, PBX2, SBNO2, ASS1, TXNRD2,
TLX2, RUVBL2, LYRM9, ATCAY, PAK1IP1, CCHCR1, SPIC, ATP5MC3, OLFML2A, ADAM19, YWHAG, BMP4, TMC8, PLCB3, PGLYRP1, PLEKHF1, RNF135, ETFRF1, DIDO1, PPTC7, SATB1, TLE2, TXLNG, TESK1, DIXDC1,
UCK1, ATP5MC1, H3C1, EIF4E, PGAM1, POU3F1, HADH, HEXIM1, RAB38, SLC5A11, CDKL3, MTIF3, ARL6IP5, SMAP2, COQ5, RNASEL, ACO1, MOV10, AQP3, UBE2B, DNAAF9, MMP14, GATD1, ANKRD52, SUN2,
BRWD1, RNASEH2A, PPP1R10, GPR152, RBM14, ISLR2, LRRC2, SLC44A4, ZNF428, TFCP2L1, HADHA, CBX1, DSN1, PURA, CFP, PHF5A, SNX11, CDX1, PRDX2, RIPK3, WFDC2, TJP2, GLI1, MB, CEPT1,
HEXB, TM4SF5, NTN1, RNF2, ANO9, RPL36, KRT17, DCLK2, NOTCH3, TCF15, SERBP1, RLIM, ZMYND8, MGRN1, ZKSCAN5, SLC19A3, STARD5, TMEM161B, STEAP3, NANOS3, AARD, UTRN, HOOK2, MCL1, SELENOK,
PCDHB13, SPINDOC, ZFP3, SLC47A1, LMAN2, TRIM25, MAPK4, PLTP, C22orf15, DUSP3, ABCC5, LURAP1L, FGR, TP53BP1, DUSP6, TM7SF2, DHCR7, ALDH1B1, SOCS2, RPS10, CYB5R5, KIT, TP53, HMMR, DENND2B,
ALG13, GPD1, CABCOCO1, TONSL, DDIT4L, MPND, JARID2, DISC1, MATCAP1, GATA6, TGIF1, TRAPPC5, LRRN2, CYP4F3, CAVIN1, EPCIP, KDM5B, ATAT1, CAPNS1, RASA4, TIMM22, LRRTM3, HMGCR, ANO6, KCNF1,
IRF9, MAP2, HINFP, MYCN, BCL9L, NDUFB6, TAL1, FREM2, NFE2L2, ASXL1, FOXD3, JAGN1, PKIA, F13B, ERAS, SLIT2, UBE2T, KIN, E2F4, CRK, PCDHGC5, ENPP4, RB1CC1, MYBL2, NKG7,
SLC2A3, MGST3, NDOR1, H2BC26, MMP11, HOXC12, CMKLR2, SLC25A1, ETFDH, LIFR, A2M, OGT, PMEPA1, SDHB, CABP1, NRG4, DDAH2, ATG14, ARMCX1, CD180, PDIA5, BAZ2A, GNA12, SCRT1, ALPL,
AFMID, DYNLT4, PFKP, NOCT, PDPK1, PROP1, NDUFA12, AGER, ANKRD37, CREB3, TANGO2, UGT1A5, DOCK1, NUCKS1, RBBP5, TTC16, PARP1, CCNT2, RABIF, APOE, CD55, ZFP36L1, PDGFA, USP10, TSEN34,
PITPNM1, PPIP5K1, TRIM62, PIGW, IGFBP2, HNRNPH1, ZNF395, ZNF146, CD81, NACC2, MZF1, OPTC, CDCA3, PPOX, SPMAP1, BASP1, SERTAD3, FBXO42, MAT2A, SNCG, FBXO27, SLC6A6, TK1, H2AX, FASTKD5,
SLC13A2, EMILIN1, BGLAP, NSUN6, ZFYVE28, RNF5, FOLR1, RIF1, PLSCR1, MIDN, UTF1, TRIM34, SRP14, TRH, RPP25, EIF4E1B, RAC2, NKX2-3, PHYH, GOT1, SCARB2, ANKRD9, DEDD2, FEM1B, EOGT,
FUBP3, MAPKAPK2, MOCOS, IGF2BP3, NANOG, TDH, LIPH, SALL2, KISS1, SYNGR4, PIPOX, FRAT1, REEP3, AHDC1, EPHA10, CAVIN3, IRX4, ATP5PF, RPL19, SMG1, MAGI3, NEUROG1, POU2F3, MMP9, BRD2,
TRAM2, UBC, IRF2BPL, TUBB3, GTPBP4, CITED2, HOXB4, HLA-A, HIVEP1, RND2, KDM2B, TNFSF13, TICAM1, CCN1, DST, RTEL1, ZNF106, CBX7, ATG10, MFSD12, NADSYN1, SEMA4D, SATB2, LDHB, CCDC38,
IFITM5, MYH9, FASTKD1, DLGAP3, ATP1A3, C19orf47, SESN2, GUCA2A, PDGFC, PTCD3, OAS1, SERF2, ADAMTS4, SLC30A3, HPDL, LEFTY2, FNDC11, BCL2A1, TAGLN3, MTMR12, SFMBT2, NDUFV2, ADCY1, RBM41, SUSD6,
AKAP8, ZFR2, TNNT3, TBC1D10B, PTGFRN, ASNS, BEST3, DNAJC27, RETSAT, TBXT, PTDSS2, CDCP2, GLUL, DALRD3, MPIG6B, OSR2, BTF3L4, RAD9A, JAK3, PRMT8, ATAD2B, GBX2, PLXNB1, KMO, GNPNAT1,
SLC26A9, SLC41A1, SCD, C18orf32, TAF8, CDC42EP3, TLNRD1, HMX3, TRIM7, TMEFF1, CNN3, SEPHS2, ZC3HAV1, CDH1, C11orf91, PPP2R5B, ARL5B, CX3CL1, PPP1R15B, UQCR10, WNT16, HADHB, ENSA, PCNX4, PIM1,
ANKLE2, APOA2, FBXO44, GPC4, MEF2D, SLC27A2, SLC15A1, LPP, TTC24, SREBF2, KAT7, CKS2, NAA80, ZSCAN10, SCGB3A1, TLR3, PEX5, TBC1D13, SHISA2, GJB5, DHCR24, FOS, IL17RD, TXNDC12, PAICS,
HSPA2, NFIB, PPP4R3A, SPAG7, NUMBL, BMERB1, LY6G6E, TEX264, ABHD17C, C1QC, CERS6, DPYSL2, FTSJ1, GMFG, TP53INP1, PIGQ, UBOX5, PLIN3, PDGFB, SDHC, NPTX2, BCAT2, PLEKHG2, CDC7, IRF6,
TMX2, NR0B1, MB21D2, BMF, UPP1, OPLAH, INHA, EPHB2, ASIC4, GZMM, NDST1, CA3, APOBEC1, RAB8A, ACKR3, MSRB2, CERKL, PTCH1, USP21, CMTM1, PHACTR1, SPRY4, RPA2, NDUFAF3, SELENOH,
FBXO15, SOX7, SMS, SFRP1, INAVA, COBL, COL4A2, NCK2, CDK6, RPL17, SARS1, SLC39A14, SH3BP1, RIN2, MASP2, FRYL, BCL3, CMAS, CTSB, CRKL, FAM91A1, SDHA, TTPA, VMAC, GYS1,
SLC2A9, SLC6A8, SLC6A7, TRIM46, TAAR2, MLLT6, UBXN2A, CDC45, H2AC11, TMEM135, USE1, HAGH, FOXA1, MECOM, MYL7, TCF3, LMLN, SLC26A2, SUMO2, EXOC3L1, GSTA2, AGTRAP, APOC1, RAF1, SMNDC1,
NOSTRIN, HSPA9, FTSJ3, MRPL52, FAHD1, TTK, RREB1, CXCL14, ADRA2A, FBXO31, H1-1, RFX4, SFTPD, TNFAIP8, ELL3, FUNDC1, PDXK, GCN1, SETDB1, KIRREL2, NIBAN1, TEPSIN, SLC29A2, RBBP7, RARB,
THNSL2, GALT, RERG, AMMECR1L, VWA3A, NUFIP2, CORO2B, STMN1, ATP1A1, GID8, PLIN2, CDC25A, ADIPOR2, CST3, ABHD3, HNRNPDL, CCT4, ARSA, RPS14, NUDT19, HK3, HSPA5, EPHX3, BSDC1, GEMIN4,
FANCD2OS, STAT5A, TBX3, LYRM1, G2E3, NUP50, SOX2, PAFAH2, IP6K1, KHDRBS3, GAPDH, BRK1, PPDPF, TULP3, KCNS3, SLC7A9, ZNF655, KLK3, OXT, ZFP57, HOXA2, GSTA4, CDK2AP2, ELOVL6, CNTN2,
GFER, METTL23, KCNH7, DGCR8, MMP23B, HAS3, CTSF, LRRC34, WRAP53, TSPAN9, TFRC, NEUROG2, MSRA, PABPC4, CCN2, PPM1K, ECHDC2, HES3, METTL17, GSTT2, PYGM, USP1, RHEBL1, TNIP1, FOXM1,
CEP70, SYNCRIP, BTG2, SOX30, NKAIN3, GDF3, HMGA1, NR2E3, RPL7A, REN, NUDT4, RDX, LOC102723903, GATAD2A, C3orf62, CASQ2, GPRC5A, ESRP1, DLL4, MICOS13, THRA, CDH3, AKAP19, COX6C, TMEM38A,
DCUN1D3, KLK1, PAX6, EIF4EBP3, JAKMIP1, SUN1, RANGRF
